# Sulphate anion transporter, conserved site

Organism: Homo sapiens
Source: Harmonizome dataset InterPro Predicted Protein Domain Annotations
Set type: protein domain
Association: protein-protein domain associations by sequence similarity to domain signatures
Measurement: association by computational motif search

Genes (7):
SLC26A11, SLC26A5, SLC26A1, SLC26A4, SLC26A3, SLC26A2, SLC26A6

Link: https://www.ebi.ac.uk/interpro/entry/IPR018045
